hypogonadotropic hypogonadism 21 with or without anosmia
Mus musculus, Alliance of Genome Resources disease annotations

A hypogonadotropic hypogonadism that has material basis in heterozygous mutation in the FLRT3 gene on 20p11, sometimes in association with mutations in other genes.

Identifier: DOID:0090093
Synonyms: HH21
Parent terms: is a autosomal dominant disease; is a hypogonadotropic hypogonadism; is a Olfaction Disorders
Evidence codes: IEA electronic annotation

Associated genes (1):
- Flrt3 (fibronectin leucine rich transmembrane protein 3): implicated via orthology, IEA based on FLRT3 (Hsa)
